# Neurogenic Inflammation

Organism: Homo sapiens
Source: Comparative Toxicogenomics Database

Therapeutic target genes (4):
- AMN (amnion associated transmembrane protein): PMID 16938409, 17698245
- MCAM (melanoma cell adhesion molecule): PMID 23595028
- PNOC (prepronociceptin): PMID 11973003
- POMC (proopiomelanocortin): PMID 19333140

Marker or mechanism genes (8):
- APP (amyloid beta precursor protein): PMID 20816828, 25288670
- PTGS2 (prostaglandin-endoperoxide synthase 2): PMID 17539917
- TAC1 (tachykinin precursor 1): PMID 17257769, 17961222, 20138590, 21570423, 9291295
- CIRBP (cold inducible RNA binding protein): PMID 24223948
- TACR1 (tachykinin receptor 1): PMID 17257769, 21570423
- CALCA (calcitonin related polypeptide alpha): PMID 17961222
- NGF (nerve growth factor): PMID 21570423
- TNF (tumor necrosis factor): PMID 21570423

Identifier: MESH:D020078
